# OVOL3 (ovo like zinc finger 3)

Organism: Homo sapiens
Source: ChEA3 tissue library, retina
Content: genes co-expressed with the factor in samples of this tissue

Co-expressed genes (300):
KCNG2, NR2F6, GTPBP3, RP11-51L5.5, ATP5MC1P6, NDUFAF4P1, GALR2, PALB2, AC002314.4, ZBTB32, P2RX5, UBBP3, AC097533.1, RP11-106D4.3, PGP, BDP1P, RP1-22N22.1, RPL7AP65, TNPO1P3, TRAJ60, AJM1, BEGAIN, SH3GL1P3, HMGN2P22, BNIP3P8,
SERPINA15P, ELAC2, RPL21P121, LONP1, GATAD2A, POP7, COX10, MYZAP, RPL38P3, COMTD1, RP11-179G8.1, RNF126, RP11-638O6.1, RP11-635N19.2, BNIP3P38, TCOF1, RPL7P49, RP5-1073F15.1, BOLA2B, RP11-147I11.1, RP11-467L13.4, RP11-252C24.2, SAR1AP1, STRA13, RP11-807E13.3,
BTF3P7, ANTKMT, CTD-2132H18.3, NOL7, RP11-229A12.2, NECAP1P1, PTP4A1P2, CARMIL2, RAB8A, CCDC43, EXOSC5, EVPLL, NUP98, FBXL22, ABCF1, RP4-791C19.1, CDR2L, AC092569.2, MRPS34, MAK16, FOXK2, DNAJB1, NDUFS5P5, MYBBP1A, RP11-215P8.1,
AC138744.2, RP11-556O9.4, PRDM12, CBX4, RP11-138C24.2, MAP3K10, RP11-155N3.4, RP11-1H8.4, NME1, MESP1, RP11-1109M24.15, CCDC34P1, RPL29P24, GRPEL2, PPAN, WRNIP1, FAM81A, TMEM160, TRAP1, EMC6, TSR1, RP11-864G5.7, RP11-927P21.4, ZNF598, ME2,
RP13-766D20.1, PIAS4, AP000859.4, SLC35G6, C1orf35, PPP5C, BMI1P1, TAF4B, ARMC6, SMURF2P1, BNIP3P10, RP11-712L6.8, RP11-844P9.4, OXLD1, PRR25, HAGHL, NDUFAF8, JUND, NCR3LG1, PABPN1L, CDC37, RP11-457P14.6, PSMG3, RP4-778K6.1, DUSP14,
TUBA4A, CTD-3222D19.2, RP11-268I9.1, CTC-479C5.11, ALDOAP1, LYSMD2, SLX9, SENP3-EIF4A1, NCS1, SEPTIN7P8, NT5C, FEN1, TOMM40, PAFAH1B2, SLC25A1P5, RAP1GAP2, CHAF1A, BNIP3P29, RP4-655L22.4, RP11-49K24.5, DUS3L, DVL1, ATAD3B, SDHAF1, NTAN1P3,
EIF1P4, GLP2R, PLD6, NT5M, UBALD1, ALOX12B, TMPRSS9, MRM3, RP11-214N15.5, ESRRA, PDF, STK32C, MFSD12, RP11-170L3.4, DOHH, PFN3, CCT4P1, ACP4, LSM12P1, LSM12, ZFP91-CNTF, RELT, EGLN2, SACK1A, CCNE1,
PSMC3IP, GET4, NHP2, UPF1, C10orf95, MCRIP2P1, DNASE1L2, MACROD1, SRPK1, MYPOP, TRAF2, RP11-613H2.2, H4C16, CCDC124, FLYWCH2, NARS1, PINX1, UBE2M, PROZ, RFC2, NDUFS6, RPS17P2, EIF4EBP1, ZFHX3, FAM43B,
CTC-527H23.1, RNASEH2A, RPUSD1, TIMM44, PRR23A, MRPL41, LETM1, SBNO1, PFDN2, RP11-481K9.4, MSLNL, NDEL1, TNFSF9, PAM16, RPP25, MANEAL, FARSA, C19orf67, MTHFD2P3, RP11-471L13.3, MRPL46, AC002400.1, NOLC1, PYY2, BTF3P9,
EPOP, PGAM5, STS, XXBAC-BPG170G13.31, CDC6, DAZAP1, KCTD13, GTPBP4, RP11-107K17.2, LRRC59, TUBG1, H3-4, CTC-398G3.2, MYPN, ZNF787, YBX1, SNRPCP5, REXO4, RPL18P13, IGFL1P1, GNB1L, CBARP, RRM1, RP11-235E17.5, SAPCD2P3,
KHK, PNKDP1, STRAP, TUBG1P, NDUFA3P6, C17orf67, RP11-305L7.5, RP11-505O17.1, RPL23AP68, SMG1P6, MRPS7, SNRPCP4, FBXL15, NPY4R2, SSU72P6, LONRF3, RP5-837J1.1, KMT5A, NTHL1, AMH, E4F1, TRIR, LA16C-3G11.7, FOXN3P1, AKAP1,
UCHL5, RP1-169K13.3, SRRM5, DDX39A, PDAP1, CTBP1, OSBPL5, TMEM54, SIPA1L3, DUSP3, FAHD1, SOCS4, RP11-737O24.3, EPRS1, SH2D2A, CLUH, SAMD1, ARRDC2, RPS19BP1, MAGEA9, RP11-762N20.1, MRPL58, AFG3L2, CPS1, LRFN4
